Gene list: SRV2
Organism: Saccharomyces cerevisiae
Source: YeastEnrichr library PPI Hubs BioGRID 2018
Set type: interaction partners of the named gene

Genes (56):
ABP1, ACT1, AIM4, AIP1, ARC15, ARC18, ARC19, ARC35, ARC40, BFR1, CAP2, COF1, CSE4, CYR1, DHH1, DUF1, GCN5, HSP104, HSP82, INO1, MMS22, PEX13, PFU1, PFY1, PHO81,
PTC7, RNT1, RPN11, RVS167, SAC6, SBP1, SDP1, SEC10, SEC27, SGF73, SGN1, SLA1, SLC1, SPO12, SPT10, SPT15, SPT21, SPT7, SRV2, SSB2, SUS1, TAF5, TOM1, TOR1, TOR2,
TRM5, TWF1, UBC, URN1, UTP13, YVC1
